SPASTIC ATAXIA
Homo sapiens, Enrichr library ClinVar 2025

Set type: genes associated with a disease
Resource: https://www.ncbi.nlm.nih.gov/clinvar/

Genes (29):
AFG3L2, AHDC1, APOB, ARSA, ATP7B, CEP290, CLN6, COQ4, ERCC4, GALC, GLB1, HARS1, HPDL, KIF1C, LYST, MARS2, MTPAP, NKX6-2, PEX10, PIK3R5, POLR3A, PPT1, SLC1A3, SPG11, SPG7,
STXBP1, SYNE1, VAMP1, WFS1
